# growth cone membrane (GO:0032584)

Organism: Homo sapiens
Source: miEAA, GO Annotations indirect mature

microRNAs (30):
- hsa-miR-3915
- hsa-miR-1207-3p
- hsa-miR-1202
- hsa-miR-93-3p
- hsa-miR-33a-5p
- hsa-miR-3202
- hsa-miR-4533
- hsa-miR-6876-5p
- hsa-miR-6780b-5p
- hsa-miR-4693-3p
- hsa-miR-4725-3p
- hsa-miR-4271
- hsa-miR-4306
- hsa-miR-423-3p
- hsa-miR-5586-3p
- hsa-miR-185-5p
- hsa-miR-193b-3p
- hsa-miR-3135b
- hsa-miR-3200-3p
- hsa-miR-5586-5p
- hsa-miR-4476
- hsa-miR-1252-5p
- hsa-miR-615-3p
- hsa-miR-6783-5p
- hsa-miR-877-3p
- hsa-miR-4644
- hsa-miR-5192
- hsa-miR-4267
- hsa-miR-3179
- hsa-miR-3928-3p
